Organism: Homo sapiens
Source: Alliance of Genome Resources disease annotations
Evidence codes: IAGP association of genotype and phenotype; IEA electronic annotation

Associated genes (2):
- CAD (carbamoyl-phosphate synthetase 2, aspartate transcarbamylase, and dihydroorotase): implicated via orthology, IEA based on pyr-1 (Cel)
- CPS1 (carbamoyl-phosphate synthase 1): implicated via orthology, IEA based on Cps1 (Mmu) | implicated, IAGP PMID:8486760; IAGP

Disease: carbamoyl phosphate synthetase I deficiency disease
A urea cycle disorder that involves accumulation of ammonia in the blood.
Identifier: DOID:9280
Synonyms: Carbamoyl Phosphate Synthase (Ammonia) Deficiency Disease; carbamoyl phosphate synthase 1 deficiency; carbamoyl phosphate synthase 1 deficiency disease; Carbamoyl Phosphate Synthase 1 Deficiency Disease (Ornithine Carbamoyl Phosphate Deficiency); CARBAMOYL-PHOSPHATE SYNTHASE I DEFICIENCY; Carbamoyl-Phosphate Synthase I Deficiency Disease (Ornithine Carbamoyl Phosphate Deficiency)
Parent terms: is a autosomal recessive disease; is a mitochondrial metabolism disease; is a urea cycle disorder
